non-syndromic X-linked intellectual disability 106
Mus musculus, Alliance of Genome Resources disease annotations

A non-syndromic X-linked intellectual disability that has material basis in hemizygous mutation in OGT on chromosome Xq13.1.

Identifier: DOID:0080240
Synonyms: INTELLECTUAL DISABILITY, X-LINKED 106; MRX106; XLID106; X-linked intellectual developmental disorder 106; X-linked mental retardation 106
Parent terms: is a non-syndromic X-linked intellectual disability
Evidence codes: IEA electronic annotation

Associated genes (1):
- Ogt (O-linked N-acetylglucosamine (GlcNAc) transferase (UDP-N-acetylglucosamine:polypeptide-N-acetylglucosaminyl transferase)): implicated via orthology, IEA based on OGT (Hsa), sxc (Dme)
